# DDHD2

Organism: Homo sapiens
Source: miEAA, NPInter mature

microRNAs (58):
hsa-miR-10a-3p, hsa-miR-10b-3p, hsa-miR-1297, hsa-miR-135a-5p, hsa-miR-135b-3p, hsa-miR-139-3p, hsa-miR-142-3p, hsa-miR-15b-5p, hsa-miR-16-1-3p, hsa-miR-186-3p, hsa-miR-195-3p, hsa-miR-198, hsa-miR-202-3p, hsa-miR-21-3p, hsa-miR-22-3p, hsa-miR-25-3p, hsa-miR-26a-2-3p, hsa-miR-26b-3p, hsa-miR-296-3p, hsa-miR-299-3p, hsa-miR-302b-3p, hsa-miR-3163, hsa-miR-3167, hsa-miR-32-3p, hsa-miR-339-3p,
hsa-miR-363-3p, hsa-miR-367-3p, hsa-miR-372-3p, hsa-miR-373-3p, hsa-miR-424-5p, hsa-miR-497-3p, hsa-miR-503-3p, hsa-miR-503-5p, hsa-miR-518d-3p, hsa-miR-518e-3p, hsa-miR-518f-3p, hsa-miR-519a-3p, hsa-miR-519b-3p, hsa-miR-519c-3p, hsa-miR-520c-3p, hsa-miR-520d-5p, hsa-miR-522-3p, hsa-miR-523-3p, hsa-miR-526a-5p, hsa-miR-532-3p, hsa-miR-543, hsa-miR-551b-3p, hsa-miR-590-3p, hsa-miR-595, hsa-miR-601,
hsa-miR-644a, hsa-miR-668-3p, hsa-miR-6835-3p, hsa-miR-7-1-3p, hsa-miR-7-2-3p, hsa-miR-876-3p, hsa-miR-92a-1-5p, hsa-miR-92b-3p
